Organism: Homo sapiens
Source: miEAA, HMDD precursor

microRNAs (126):
- hsa-let-7a-1
- hsa-let-7a-2
- hsa-let-7a-3
- hsa-let-7b
- hsa-let-7c
- hsa-let-7d
- hsa-let-7e
- hsa-let-7f-1
- hsa-let-7f-2
- hsa-let-7f-5p
- hsa-let-7g
- hsa-let-7i
- hsa-mir-100
- hsa-mir-10a
- hsa-mir-122
- hsa-mir-124-1
- hsa-mir-1246
- hsa-mir-125a
- hsa-mir-125b-1
- hsa-mir-126
- hsa-mir-127
- hsa-mir-130a
- hsa-mir-139
- hsa-mir-142
- hsa-mir-143
- hsa-mir-145
- hsa-mir-146a
- hsa-mir-146b
- hsa-mir-148a
- hsa-mir-149
- hsa-mir-150
- hsa-mir-154
- hsa-mir-155
- hsa-mir-15a
- hsa-mir-15b
- hsa-mir-16-1
- hsa-mir-17
- hsa-mir-181a-2
- hsa-mir-181b-1
- hsa-mir-181b-2
- hsa-mir-181c
- hsa-mir-181d
- hsa-mir-182
- hsa-mir-186
- hsa-mir-18a
- hsa-mir-191
- hsa-mir-193a
- hsa-mir-193b
- hsa-mir-195
- hsa-mir-196a-1
- hsa-mir-196a-2
- hsa-mir-196b
- hsa-mir-199b
- hsa-mir-19a
- hsa-mir-19b-1
- hsa-mir-19b-2
- hsa-mir-203a
- hsa-mir-204
- hsa-mir-20a
- hsa-mir-21
- hsa-mir-210
- hsa-mir-215
- hsa-mir-219a-1
- hsa-mir-22
- hsa-mir-221
- hsa-mir-222
- hsa-mir-223
- hsa-mir-224
- hsa-mir-23a
- hsa-mir-23b
- hsa-mir-24-1
- hsa-mir-25
- hsa-mir-26a-1
- hsa-mir-26a-2
- hsa-mir-27a
- hsa-mir-27b
- hsa-mir-299
- hsa-mir-29a
- hsa-mir-29b-1
- hsa-mir-29b-2
- hsa-mir-301b
- hsa-mir-30c-1
- hsa-mir-30c-2
- hsa-mir-3151
- hsa-mir-323a
- hsa-mir-326
- hsa-mir-328
- hsa-mir-330
- hsa-mir-331
- hsa-mir-335
- hsa-mir-337
- hsa-mir-342
- hsa-mir-345
- hsa-mir-34a
- hsa-mir-34b
- hsa-mir-34c
- hsa-mir-361
- hsa-mir-3667
- hsa-mir-370
- hsa-mir-375
- hsa-mir-377
- hsa-mir-378a
- hsa-mir-382
- hsa-mir-409
- hsa-mir-424
- hsa-mir-425
- hsa-mir-431
- hsa-mir-451a
- hsa-mir-4739
- hsa-mir-494
- hsa-mir-498
- hsa-mir-509-1
- hsa-mir-511
- hsa-mir-542
- hsa-mir-551b
- hsa-mir-590
- hsa-mir-616
- hsa-mir-625
- hsa-mir-628
- hsa-mir-644a
- hsa-mir-655
- hsa-mir-663a
- hsa-mir-92a-1
- hsa-mir-92a-2
- hsa-mir-96
- hsa-mir-98

microRNA set: Leukemia, Myeloid, Acute
